# execution phase of necroptosis

Organism: Macaca mulatta
Source: Gene Ontology annotations
Aspect: biological process
Evidence codes: IEA electronic annotation

A stage of the necroptotic process that starts after a necroptotic signal has been relayed to the execution machinery. Key steps of the execution phase are swelling of organelles, minor ultrastructural modifications of the nucleus (specifically, dilatation of the nuclear membrane and condensation of chromatin into small, irregular, circumscribed patches) and increased cell volume (oncosis), culminating in the disruption of the plasma membrane and subsequent loss of intracellular contents. The execution phase ends when the cell has died.

Genes annotated directly (1):
- MLKL (mixed lineage kinase domain like pseudokinase): involved in, IEA

Identifier: GO:0097528
Synonyms: execution phase of necroptotic process; necroptotic execution phase
Parent terms: is a cellular process; part of necroptotic process
